GO term: positive regulation of serine C-palmitoyltransferase activity
Species: Danio rerio
Database: Gene Ontology annotations
Description: Any process that activates or increases the frequency, rate or extent of serine C-palmitoyltransferase activity.
Identifier: GO:1904222
Synonyms: positive regulation of 3-oxosphinganine synthetase activity; positive regulation of palmitoyl-CoA:L-serine C-palmitoyltransferase (decarboxylating) activity; up regulation of 3-oxosphinganine synthetase activity; up regulation of palmitoyl-CoA:L-serine C-palmitoyltransferase (decarboxylating) activity; up regulation of serine C-palmitoyltransferase activity; up-regulation of 3-oxosphinganine synthetase activity
Parent terms: is a positive regulation of catalytic activity; is a regulation of transferase activity
Aspect: biological process
Evidence codes: IMP mutant phenotype

Genes annotated directly (1):
- wnt5b (wingless-type MMTV integration site family, member 5b): acts upstream of or within, IMP PMID:32620775
